JOSD1 (Homo sapiens): relations recorded in MSigDB transcription factor motif sets

JOSD1 has its expression controlled by ARNT; ATF2; ATF4; ATF6; CREB1; E4F1; GFI1; LEF1; LMO2; MAFG; MYC; NFE2L2; NHLH1; PAX2; PITX2; POU6F1; SP1; SREBF1; TCF3.